Gene list: Inherited Peripheral Neuropathy
Species: Homo sapiens
Database: Harmonizome dataset DisGeNET Gene-Disease Associations
Link: https://www.disgenet.org/browser/0/1/0/C2932678
Set type: disease
Association: gene-disease associations curated from genetic association studies
Measurement: genetic association by data aggregation from genome-wide association and other genetic association studies

Genes (14):
- DNM2 (dynamin 2)
- DYNC1H1 (dynein cytoplasmic 1 heavy chain 1)
- GDAP1 (ganglioside induced differentiation associated protein 1)
- GJB1 (gap junction protein beta 1)
- HINT1 (histidine triad nucleotide binding protein 1)
- HK1 (hexokinase 1)
- IGHMBP2 (immunoglobulin mu DNA binding protein 2)
- KIF1B (kinesin family member 1B)
- LITAF (lipopolysaccharide induced TNF factor)
- MAD2L1BP (MAD2L1 binding protein)
- MFN2 (mitofusin 2)
- PMP22 (peripheral myelin protein 22)
- PRPS1 (phosphoribosyl pyrophosphate synthetase 1)
- SPTLC2 (serine palmitoyltransferase long chain base subunit 2)
